Organism: Mus musculus
Source: Alliance of Genome Resources disease annotations
Evidence codes: IEA electronic annotation

Associated genes (1):
- Rps6ka3 (ribosomal protein S6 kinase A3): implicated via orthology, IEA based on RPS6KA3 (Hsa)

Disease: non-syndromic X-linked intellectual disability 19
A non-syndromic X-linked intellectual disability characterized by mild to moderate intellectual disability that has material basis in hemizygous or heterozygous mutation in the RPS6KA3 gene on chromosome Xp22.12.
Identifier: DOID:0112019
Synonyms: INTELLECTUAL DISABILITY, X-LINKED 19; MRX19; XLID19; X-linked intellectual developmental disorder 19; X-linked mental retardation 19
Parent terms: is a non-syndromic X-linked intellectual disability; is a X-linked dominant disease
